# SIX1 (SIX homeobox 1)

Organism: Homo sapiens
Source: ChEA3 tissue library, retina
Content: genes co-expressed with the factor in samples of this tissue

Co-expressed genes (300):
PRR16 CAV1 KCNK2 RUNX2 LPCAT2 GLIS1 FAM20C VEGFC AHRR MMP2 PCDHGA11 AC234582.2 CREB3L1 CDC42EP3 ZCCHC24 RPS6KA2 SPOCK1 FTH1P15 NRP1 FAM114A1 RARG SYNC HTATSF1P2 IFNA1 CSF1
CALHM2 PRSS23 UBA7 DOK1 MYOF SYNJ2 EMP3 MSRB3 IFNWP19 HEXIM1 RP11-550F7.1 VCAN ANTXR2 OLFML2A TMEM171 INHBA SNRPEP4 RP11-761N21.2 RIN1 STK17B LGALS1 SIX4 LXN ITGB1 SFRP1
TGFB1I1 CKS1BP3 ALG1L6P FOXD1 GBP3 PML CLMP CAVIN1 DAB2 DCBLD1 NMI EHD2 IKBKE ARTN UCN2 CD44 IQCJ-SCHIP1 SEC24D VCL ARHGAP18 RGS4 FN1 GLT8D2 DENND10P1 KLHL5
CBLN3 TNS2 TAGLN2P1 TICAM2 RP11-77K12.1 GJD3 G6PD UGDH SH3RF1 KCNIP3 TRAM2 FAP CBR3 BANK1 LMO7 RP11-686D22.3 AXL ADAMTSL1 LMNA FLOT1 CCDC190 POGLUT3 DYSF TM4SF1 RP11-101E5.7
CYP2F2P BAG3 STC2 STK17A FHOD1 PMS2P10 RSU1 PSMD4P1 DAMA-236L13.20 AK5 LAMC1 FOXS1 RP11-101E3.5 ALCAM ERCC6 PLAT ANO10 DNMBP TLR4 TRIOBP NKX3-2 ANXA2 TWIST2 TPM4 MSMP
CCBE1 FHL3 CSPG4 RP11-261C10.7 CASP1 FHL2 CDH13 PTGES3P1 GBP1 PCDHGC5 FOXC2 CMKLR2 RP11-989E6.13 CAPN2 ITGA5 SLC20A1 SNAI1 DSTN PARVA S100A16 NR2F1 HSPB1P1 RASA3 TAX1BP3 PDLIM7
DRAP1 SRPX2 GLIPR1 CSPG4P13 KCTD4 RP11-100G15.7 CHRDL1 RP13-128O4.3 MTMR11 TPM2 GNAI2 ELK3 NIBAN2 GCNT1 NAV1 KCNN4 RRBP1 CKLF-CMTM1 SDC3 MRC2 IGFBP6 MYO18A SHOX2 CREB3L2 AKR1B10
VEPH1 RHBDF1 TNFRSF10D TNFRSF1A ECM1 PYROXD2 VAMP5 TRIM8 TAGLN2 GAS6 PCED1B PLIN3 RAB27B STEAP3 SH3BP4 NQO1 HTR1D NEXN CFL1 MLPH ERLIN1 PDCD1LG2 C12orf75 SVIL2P SRPX
FAM86DP SH3RF3 TLN1 WNT5B CTD-2583A14.9 NT5E TK2 PLK2 IRF2BPL RPS26P6 GREM1 SLC26A4 PCNPP3 ABC13-48559800H2.1 ARL14 RP11-10K17.3 NGF SIM2 VIM TWIST1 MYLK SH3BGRL3 CCDC85B GPR39 S100A3
TOR4A ARSJ P2RX6P FKBP9 ASAP2 CCDC71L C11orf68 IGFBP7 MXRA8 ETHE1 TMEM255B MEMO1P1 GDF6 CCR7 ITGB5 CITED2 FOXE1 EEF1DP2 RP11-544O24.2 RP11-603B24.2 CCDC192 CFAP45 ILK AC096582.9 BNC2
EIF2AK4 PPIAP29 ZNF575 GALNT2 ADGRL4 CGB8 FAH ATOH8 TMOD3 MAMSTR UBE2Q2P12 S100A10 MTX1LP FRMD6 RP11-686D22.7 RP11-402P6.12 TNFRSF11A ATP10A CNN2P9 SELPLG GGN SNED1 TMEM256-PLSCR3 MEGF6 PLPP4
WASHC2FP PLCB3 HPCAL1 FXYD5 QSOX1 PLAC1 REEP3 MOXD1 P2RX6 ADAMTS12 NKX2-5 CSRP1 NRGN RHOA RP4-576H24.4 IFNA8 AL022067.1 RAB7B FBN1 SLC29A1 HSF2BP AC003006.7 RAB10 STAT6 LIMS1
